Organism: Mus musculus
Source: miEAA, GO Annotations indirect mature

microRNAs (321):
mmu-let-7a-5p, mmu-let-7b-5p, mmu-let-7e-5p, mmu-miR-105, mmu-miR-106a-5p, mmu-miR-106b-5p, mmu-miR-10a-5p, mmu-miR-10b-5p, mmu-miR-1187, mmu-miR-1188-5p, mmu-miR-1191a, mmu-miR-1192, mmu-miR-1194, mmu-miR-1195, mmu-miR-1198-5p, mmu-miR-1199-5p, mmu-miR-122-5p, mmu-miR-124-3p, mmu-miR-1251-5p, mmu-miR-125a-5p, mmu-miR-125b-5p, mmu-miR-1264-3p, mmu-miR-128-3p, mmu-miR-129-1-3p, mmu-miR-129-2-3p,
mmu-miR-129-5p, mmu-miR-133a-3p, mmu-miR-136-5p, mmu-miR-138-5p, mmu-miR-139-5p, mmu-miR-140-5p, mmu-miR-141-3p, mmu-miR-142a-5p, mmu-miR-143-3p, mmu-miR-144-3p, mmu-miR-146a-3p, mmu-miR-146a-5p, mmu-miR-148a-3p, mmu-miR-148b-3p, mmu-miR-149-5p, mmu-miR-150-5p, mmu-miR-152-3p, mmu-miR-155-5p, mmu-miR-15a-5p, mmu-miR-15b-5p, mmu-miR-16-5p, mmu-miR-17-5p, mmu-miR-181a-5p, mmu-miR-181b-5p, mmu-miR-181c-5p,
mmu-miR-181d-5p, mmu-miR-182-5p, mmu-miR-185-5p, mmu-miR-187-3p, mmu-miR-188-3p, mmu-miR-188-5p, mmu-miR-1894-3p, mmu-miR-1894-5p, mmu-miR-1896, mmu-miR-1897-5p, mmu-miR-1907, mmu-miR-190a-5p, mmu-miR-1912-3p, mmu-miR-1927, mmu-miR-1930-5p, mmu-miR-194-5p, mmu-miR-1941-3p, mmu-miR-1943-5p, mmu-miR-1946a, mmu-miR-1948-3p, mmu-miR-1952, mmu-miR-1958, mmu-miR-195a-5p, mmu-miR-1960, mmu-miR-1971,
mmu-miR-1981-5p, mmu-miR-1983, mmu-miR-199a-5p, mmu-miR-19a-3p, mmu-miR-19b-3p, mmu-miR-1a-3p, mmu-miR-200a-3p, mmu-miR-200b-3p, mmu-miR-200c-3p, mmu-miR-205-5p, mmu-miR-208a-5p, mmu-miR-20a-5p, mmu-miR-20b-5p, mmu-miR-210-3p, mmu-miR-216b-5p, mmu-miR-21a-5p, mmu-miR-223-3p, mmu-miR-224-5p, mmu-miR-24-3p, mmu-miR-25-3p, mmu-miR-26a-1-3p, mmu-miR-26a-5p, mmu-miR-27a-3p, mmu-miR-27b-3p, mmu-miR-290a-5p,
mmu-miR-290b-5p, mmu-miR-291a-3p, mmu-miR-291b-3p, mmu-miR-292a-5p, mmu-miR-294-3p, mmu-miR-295-3p, mmu-miR-297a-5p, mmu-miR-297b-3p, mmu-miR-297b-5p, mmu-miR-297c-5p, mmu-miR-298-5p, mmu-miR-301b-3p, mmu-miR-302a-3p, mmu-miR-302b-3p, mmu-miR-302d-3p, mmu-miR-3057-3p, mmu-miR-3063-3p, mmu-miR-3064-5p, mmu-miR-3065-5p, mmu-miR-3069-3p, mmu-miR-3071-5p, mmu-miR-3072-3p, mmu-miR-3074-1-3p, mmu-miR-3074-2-3p, mmu-miR-3077-3p,
mmu-miR-3078-5p, mmu-miR-3082-5p, mmu-miR-3084-3p, mmu-miR-3085-3p, mmu-miR-3087-3p, mmu-miR-3089-5p, mmu-miR-3093-3p, mmu-miR-3095-3p, mmu-miR-3095-5p, mmu-miR-3097-3p, mmu-miR-3097-5p, mmu-miR-30a-5p, mmu-miR-30c-5p, mmu-miR-30e-5p, mmu-miR-3102-3p, mmu-miR-3103-3p, mmu-miR-3106-5p, mmu-miR-3108-5p, mmu-miR-3110-3p, mmu-miR-3110-5p, mmu-miR-322-5p, mmu-miR-323-3p, mmu-miR-324-3p, mmu-miR-326-3p, mmu-miR-329-3p,
mmu-miR-330-5p, mmu-miR-335-3p, mmu-miR-339-5p, mmu-miR-340-5p, mmu-miR-342-3p, mmu-miR-343, mmu-miR-344b-3p, mmu-miR-344d-3p, mmu-miR-344e-3p, mmu-miR-344f-5p, mmu-miR-345-5p, mmu-miR-346-5p, mmu-miR-3470a, mmu-miR-3470b, mmu-miR-3471, mmu-miR-3473a, mmu-miR-3473c, mmu-miR-3473d, mmu-miR-3475-3p, mmu-miR-34b-5p, mmu-miR-351-5p, mmu-miR-361-5p, mmu-miR-362-3p, mmu-miR-362-5p, mmu-miR-363-5p,
mmu-miR-369-3p, mmu-miR-374b-5p, mmu-miR-374c-5p, mmu-miR-375-3p, mmu-miR-377-3p, mmu-miR-381-3p, mmu-miR-382-5p, mmu-miR-3965, mmu-miR-3969, mmu-miR-409-5p, mmu-miR-410-3p, mmu-miR-412-3p, mmu-miR-421-3p, mmu-miR-425-5p, mmu-miR-429-3p, mmu-miR-431-5p, mmu-miR-433-3p, mmu-miR-451a, mmu-miR-463-3p, mmu-miR-465a-5p, mmu-miR-465b-5p, mmu-miR-465c-5p, mmu-miR-466a-3p, mmu-miR-466a-5p, mmu-miR-466b-3p,
mmu-miR-466c-3p, mmu-miR-466d-3p, mmu-miR-466d-5p, mmu-miR-466e-3p, mmu-miR-466e-5p, mmu-miR-466f-3p, mmu-miR-466g, mmu-miR-466h-3p, mmu-miR-466h-5p, mmu-miR-466i-3p, mmu-miR-466i-5p, mmu-miR-466j, mmu-miR-466k, mmu-miR-466l-3p, mmu-miR-466l-5p, mmu-miR-466m-3p, mmu-miR-466m-5p, mmu-miR-466n-3p, mmu-miR-466n-5p, mmu-miR-466o-3p, mmu-miR-466p-3p, mmu-miR-466p-5p, mmu-miR-466q, mmu-miR-467b-5p, mmu-miR-467e-5p,
mmu-miR-467f, mmu-miR-467g, mmu-miR-467h, mmu-miR-468-3p, mmu-miR-470-5p, mmu-miR-471-3p, mmu-miR-488-3p, mmu-miR-489-3p, mmu-miR-493-3p, mmu-miR-494-3p, mmu-miR-495-3p, mmu-miR-497a-5p, mmu-miR-503-5p, mmu-miR-505-5p, mmu-miR-509-5p, mmu-miR-5098, mmu-miR-5101, mmu-miR-511-3p, mmu-miR-5110, mmu-miR-5113, mmu-miR-5114, mmu-miR-5119, mmu-miR-5125, mmu-miR-5126, mmu-miR-5127,
mmu-miR-5133, mmu-miR-5135, mmu-miR-532-3p, mmu-miR-539-3p, mmu-miR-541-5p, mmu-miR-542-5p, mmu-miR-544-5p, mmu-miR-546, mmu-miR-568, mmu-miR-574-5p, mmu-miR-590-3p, mmu-miR-590-5p, mmu-miR-592-5p, mmu-miR-664-3p, mmu-miR-665-3p, mmu-miR-667-3p, mmu-miR-669a-3-3p, mmu-miR-669a-3p, mmu-miR-669a-5p, mmu-miR-669b-5p, mmu-miR-669c-3p, mmu-miR-669c-5p, mmu-miR-669e-5p, mmu-miR-669f-3p, mmu-miR-669f-5p,
mmu-miR-669h-3p, mmu-miR-669k-3p, mmu-miR-669l-5p, mmu-miR-669m-3p, mmu-miR-669m-5p, mmu-miR-669n, mmu-miR-669o-3p, mmu-miR-669o-5p, mmu-miR-669p-5p, mmu-miR-670-5p, mmu-miR-673-5p, mmu-miR-674-5p, mmu-miR-677-5p, mmu-miR-679-5p, mmu-miR-690, mmu-miR-692, mmu-miR-693-3p, mmu-miR-696, mmu-miR-6964-3p, mmu-miR-6984-3p, mmu-miR-6999-5p, mmu-miR-7013-3p, mmu-miR-703, mmu-miR-7033-5p, mmu-miR-7042-3p,
mmu-miR-7054-5p, mmu-miR-706, mmu-miR-709, mmu-miR-7115-3p, mmu-miR-712-5p, mmu-miR-717, mmu-miR-7222-3p, mmu-miR-743a-3p, mmu-miR-743b-3p, mmu-miR-743b-5p, mmu-miR-758-3p, mmu-miR-759, mmu-miR-7b-5p, mmu-miR-804, mmu-miR-871-5p, mmu-miR-876-5p, mmu-miR-881-3p, mmu-miR-882, mmu-miR-9-5p, mmu-miR-92a-3p, mmu-miR-93-5p

microRNA set: ubiquitin protein ligase activity (GO:0061630)
